# oocyte development

Organism: Danio rerio
Source: ZFIN single-gene phenotypes, by affected structure or process
Aspect: biological process

The process whose specific outcome is the progression of an oocyte over time, from initial commitment of the cell to its specific fate, to the fully functional differentiated cell.

Genes whose perturbation gives this phenotype (3):
- amh (anti-Mullerian hormone): (process quality) amh<ihb398/ihb398> (AB) ZDB-PUB-170913-7; (process quality) amh<ihb397/ihb397> (AB) ZDB-PUB-170913-7
- henmt1 (HEN methyltransferase 1): (delayed) henmt1<sa26/sa26> ZDB-PUB-101004-33
- wwtr1 (WW domain containing transcription regulator 1): (decreased occurrence) wwtr1<fu55/fu55> ZDB-PUB-181018-2

Further genes annotated to more specific terms (17):
- birc5b (baculoviral IAP repeat containing 5b)
- bmp15 (bone morphogenetic protein 15)
- bmpr1bb (bone morphogenetic protein receptor type 1Bb)
- buc (bucky ball)
- cyp17a2 (cytochrome P450, family 17, subfamily A, polypeptide 2)
- gsdf (gonadal somatic cell derived factor)
- inha (inhibin subunit alpha)
- lepr (leptin receptor)
- lhb (luteinizing hormone subunit beta)
- macf1a (microtubule actin crosslinking factor 1a)
- pgrmc1 (progesterone receptor membrane component 1)
- pgrmc2 (progesterone receptor membrane component 2)
- polg (polymerase (DNA directed), gamma)
- smad2 (SMAD family member 2)
- star (steroidogenic acute regulatory protein)
- ybx1 (Y box binding protein 1)
- zar1 (zygote arrest 1)

Identifier: GO:0048599
Parent terms: is a germ cell development; part of oocyte differentiation
Child terms with annotated genes: oocyte growth (1); oocyte maturation (15); oocyte construction (3); oocyte morphogenesis (1)
